Pneumococcal Meningitis
Mus musculus, Rat Genome Database disease ontology annotations

An acute purulent infection of the meninges and subarachnoid space caused by Streptococcus pneumoniae, most prevalent in children and adults over the age of 60. This illness may be associated with OTITIS MEDIA; MASTOIDITIS; SINUSITIS; RESPIRATORY TRACT INFECTIONS; sickle cell disease (ANEMIA, SICKLE CELL); skull fractures; and other disorders. Clinical manifestations include FEVER; HEADACHE; neck stiffness; and somnolence followed by SEIZURES; focal neurologic deficits (notably DEAFNESS); and COMA. (From Miller et al., Merritt's Textbook of Neurology, 9th ed, p111)

Identifier: DOID:9000113
Synonyms: Experimental Pneumococcal Meningitis; Meningitis, Pneumococcal, Penicillin-Resistant; Pneumococcal Meningitides; recurrent pneumococcal meningitis; Streptococcus pneumoniae Meningitides; streptococcus pneumoniae meningitis
Parent terms: is a Pneumococcal Infections; is a bacterial meningitis
Evidence codes: IEP expression pattern; IMP mutant phenotype; ISO sequence orthology

Genes annotated directly (23):
- Il6 (interleukin 6): ISO PMID:25443778 | treatment, ISO PMID:11581077; ISO PMID:8943431
- Tlr2 (toll-like receptor 2): IEP PMID:12781911
- Adam17 (a disintegrin and metallopeptidase domain 17): treatment, ISO PMID:24491581
- Camp (cathelicidin antimicrobial peptide): ISO PMID:19879657
- Nod2 (nucleotide-binding oligomerization domain containing 2): IEP PMID:25443778
- Tnf (tumor necrosis factor): ISO PMID:25443778 | disease progression, ISO PMID:31933824
- Cxcl1 (C-X-C motif chemokine ligand 1): ISO PMID:21109308
- Aqp4 (aquaporin 4): IEP PMID:15695511 | treatment, IMP PMID:15695511
- Marco (macrophage receptor with collagenous structure): ISO PMID:21299846
- Lgals9 (lectin, galactose binding, soluble 9): ISO PMID:17706429
- Cysltr2 (cysteinyl leukotriene receptor 2): ISO PMID:31933824
- Irak4 (interleukin-1 receptor-associated kinase 4): disease progression, ISO PMID:27432718
- Cysltr1 (cysteinyl leukotriene receptor 1): disease progression, ISO PMID:31933824
- Ntrk2 (neurotrophic tyrosine kinase, receptor, type 2): ISO PMID:21603940
- Serping1 (serine (or cysteine) peptidase inhibitor, clade G, member 1): treatment, ISO PMID:17538891
- Tlr9 (toll-like receptor 9): IEP PMID:12781911
- Lgals3 (lectin, galactose binding, soluble 3): ISO PMID:17706429
- Ido1 (indoleamine 2,3-dioxygenase 1): treatment, IMP PMID:24844751
- Tlr4 (toll-like receptor 4): IEP PMID:12781911
- Mmp2 (matrix metallopeptidase 2): treatment, ISO PMID:24419461
- Rela (Rela proto-oncogene, NFKB subunit): ISO PMID:25443778
- Atm (ataxia telangiectasia mutated): ameliorates, IMP PMID:15529270
- Mmp9 (matrix metallopeptidase 9): ISO PMID:17371820 | treatment, ISO PMID:24419461
